Organism: Homo sapiens
Source: Enrichr library DepMap WG CRISPR Screens Broad CellLines 2019
Set type: genes whose CRISPR knockout reduces the fitness of a cancer cell line
Resource: https://depmap.org/

Genes (453):
NPIPA5 MEMO1 EGLN2 RAD1 SUPT20H DNMT1 LTB4R2 SSB E2F3 EXOC2 ASS1 COIL GTSE1 KRTDAP OR2A1 IHO1 GABPB1 SV2A DPM3 SLC7A9 BRPF1 NFKB2 KRT17 CRAMP1 FUBP1
TRAPPC2L ABT1 XRCC1 LARP1 H2BC10 GTF2H2 WWTR1 TRAF2 UBE2Z NCOA4 YWHAZ KRTAP4-7 OGA EHBP1L1 OR8A1 CELF1 FBXO47 VPS4B GPR61 TEF SYVN1 PPME1 RBM18 HOXA3 NFKBIB
TM7SF2 CCDC137 CCDC6 CEP89 FOXL2 CHTOP CCDC85B OST4 MAN1A2 MOGS SLC38A2 UCHL5 UAP1 GEMIN2 EZH1 MEN1 PAX8 TRIT1 LSM10 TMEM208 USP18 MPHOSPH6 CD2BP2 SGPP1 SPDYE1
SMARCA4 TTF1 KRTAP10-9 MZF1 OGDH TMEM97 BCCIP CTAGE9 FLOT1 GFPT1 DOLPP1 INS CASC3 GAB4 GP1BB RBSN HSPA1A PDCD6IP CHKA PMM2 PEX26 TRIP12 ARID2 DPM1 ATF7IP
DNAJA1 VPS45 PAK2 ORC2 ILK RFK KHDC4 BTBD9 GOT2 PRR22 ZC3H3 CSDE1 LIN52 ZFR CCP110 MTMR12 ADAT3 RMI2 IDH3A DIDO1 CCDC78 PPP6R3 CEP55 NUP58 LCMT1
EIPR1 SIRT1 CTDSP2 ABCG1 DAXX IRS2 ECT2L HNRNPA1L2 WDR54 SCNM1 MRTFA GGNBP2 CTBP2 GAB2 POLQ UPF3A NBPF15 ADSS2 CTDNEP1 CARM1 PGPEP1 PSRC1 ZNF174 NME2 RNF31
TGFBRAP1 SLC4A5 ARL5C PARD6B DNAJB12 VCL CEP97 UBE2S NUP42 NXT1 OR51I2 C2orf68 EIF5AL1 WDR86 NKX2-5 UBE2G2 LIG1 ADCY3 HTT GOLGA8N WBP1L CHLSN TVP23C COG6 ALG5
WDR48 MARK2 SAMD4B JHY TOX4 CENPP ALG12 CCDC144NL CACNB1 SPTSSA OR1E2 MTMR3 ANKRD11 WDR88 IPPK MIEN1 FZR1 GJC1 SNRPB2 RARRES2 CNTNAP1 PIGH SLC35G6 PCDHA7 SREK1
OVCA2 FANCF HMCES EIF2AK4 ZNF281 PTTG1 MEIOC PRAMEF17 GATA3 NFIB GON4L PSG8 SCAF4 LUC7L2 TFPT BICDL2 G6PC1 IER3IP1 PDS5A COPS9 SLC22A17 TLK2 UBE2C RELA MAEA
PGAP3 BPTF RSAD1 DYNC1LI2 DAZAP1 PPP1R1B DDN WASHC3 PIK3CA TBP STN1 KRTAP17-1 CRK DLG5 CFAP97D1 DLGAP5 SH3RF2 THUMPD1 RBM33 ARHGEF7 UTP6 EGFR OR4S1 PARVA PSMD9
EML2-AS1 SP2 H2AC18 TNFAIP3 MCRS1 MEX3A TSC2 COMMD8 MNT CYB5R4 ADAR SPINT2 XTBD1 SAMD4A LIN54 TIPRL NISCH ASH1L ZC3H13 FIS1 CA5A FBXW7 CCDC12 UFC1 LIMS1
MXRA7 TEAD1 DDX19B SHLD1 KAT2A PRPF39 RAB7A RBM15 BACC1 LINC02875 PAXIP1 ERBB2 SEMA5B GPR137C SLBP CDV3 CSK NSRP1 OGFOD1 TBC1D3F OTX1 PAGR1 BRIP1 RRAGC NFATC2IP
KRAS MOK CCNE1 JAG1 KMT2D AOC3 GPHRA SPINT1 POTEI MED25 CAND1 ATMIN ALG8 OR10C1 TADA1 SNRPA CD151 ATP5PO ADNP CSNK2A1 PABIR1 PALB2 RSU1 WASHC5 LIN37
ARF6 DERL2 CTC1 NAGLU MPP3 ASB6 LAMTOR1 CPAP CWC25 FOSL2 VPS54 NIPBL TAF6L KHDRBS1 FLII KIDINS220 RFFL TPBGL PXN LRRC3C PLEKHM1 TADA2B CEBPB WDR62 CR1L
ZPBP2 CLK2 SDHAF1 COL17A1 LASP1 CXCL1 RNASEH2A PCGF2 USP17L5 MAPKAP1 DUSP3 KRTAP2-4 KLF5 NSMCE4A TAF12 MSL1 STRA13 NOSIP ATG9A DNAJC19 FOXM1 PDCL3 LCE1E TNS3 MIX23
ATP6V0D1 LENG1 CCDC144A LIN7C RPP25L FBXO42 RFC1 VEZF1 HSP90AB1 GSK3B TVP23A MGAT1 TAF1A KNG1 RHEB DNM1 SPNS1 EFR3A SZRD1 ZZZ3 OGFR PRP4K DHRS4 GPR179 RNASEH2B
PRUNE1 IFT57 TBC1D28 EAF1 DGCR6 TRNAU1AP CCDC43 TEPSIN STRN3 TMEM64 ARHGAP23 CYLD CNEP1R1 TXNDC17 RHPN2 BTAF1 ANAPC7 CHTF18 SLX9 ARHGAP29 RIF1 SCRT1 DPPA5 GGT1 BOLA2
VPS4A ITGA3 WRAP53 KRTAP15-1 NPIPB6 CIB4 RAB10 VPS8 CEBPA ADAM11 RBM4 GRK2 PARN SLC25A22 RHOA TGIF1 PRR7 YAP1 SEMA3G KRTAP21-1 SLC16A3 MT2A RANBP10 SREBF1 PCNT
KRTAP19-3 UBE2O ARSA

Gene list: TEN
